Pathway: Glutathione Metabolism
Species: Rattus norvegicus
Database: SMPDB, Enrichment Map gene sets
Identifier: SMP0000015
Note: members projected from human orthologs

Genes (11):
- Anpep (alanyl aminopeptidase, membrane)
- Oplah (5-oxoprolinase (ATP-hydrolysing))
- Gsto2 (glutathione S-transferase omega 2)
- Gsr (glutathione-disulfide reductase)
- Ggt6 (gamma-glutamyl transferase 6)
- Gss (glutathione synthetase)
- Gclc (glutamate-cysteine ligase, catalytic subunit)
- Ggct (gamma-glutamyl cyclotransferase)
- Gpx1 (glutathione peroxidase 1)
- Casp7 (caspase 7)
- Gclm (glutamate cysteine ligase, modifier subunit)
